Gene list: G-protein coupled serotonin receptor activity (GO:0004993)
Species: Caenorhabditis elegans
Database: WormEnrichr library GO Molecular Function 2018
Set type: genes annotated to a Gene Ontology molecular function

Genes (16):
- dop-1 (Dopamine receptor 1)
- dop-2 (Dopamine receptor 2)
- dop-4 (Dopamine receptor 4)
- dop-5 (G-protein coupled receptors family 1 profile domain-containing protein)
- dop-6 (G-protein coupled receptors family 1 profile domain-containing protein)
- gar-1 (G-protein coupled receptors family 1 profile domain-containing protein;putative muscarinic acetylcholine receptor gar-1)
- gar-2 (G-protein coupled receptors family 1 profile domain-containing protein;Muscarinic acetylcholine receptor gar-2)
- gar-3 (Muscarinic acetylcholine receptor gar-3)
- mod-1 (Serotonin-gated chloride channel mod-1)
- octr-1 (G-protein coupled receptors family 1 profile domain-containing protein)
- ser-1 (G-protein coupled receptors family 1 profile domain-containing protein)
- ser-3 (G-protein coupled receptors family 1 profile domain-containing protein)
- ser-4 (G-protein coupled receptors family 1 profile domain-containing protein)
- ser-6 (G-protein coupled receptors family 1 profile domain-containing protein)
- ser-7 (G-protein coupled receptors family 1 profile domain-containing protein)
- tyra-3 (G-protein coupled receptors family 1 profile domain-containing protein)
